# regulation of meiotic nuclear division

Organism: Homo sapiens
Source: Harmonizome dataset GO Biological Process Annotations 2025
Set type: biological process
Association: gene-biological process associations from curated gene annotations
Measurement: association by literature curation

Genes (8):
- WEE2 (WEE2 oocyte meiosis inhibiting kinase)
- NANOS2 (nanos C2HC-type zinc finger 2)
- FBXO43 (F-box protein 43)
- FBXO5 (F-box protein 5)
- SIRT2 (sirtuin 2)
- DMRT1 (doublesex and mab-3 related transcription factor 1)
- OOEP (oocyte expressed protein)
- NPM2 (nucleophosmin/nucleoplasmin 2)

Link: http://amigo.geneontology.org/amigo/term/GO:0040020
